Organism: Homo sapiens
Source: Probes & Drugs

Targets (6):
- HTR3A (5-hydroxytryptamine receptor 3A): biochemical pActivity 7.21; cellular pActivity 7.21
- HTR3B (5-hydroxytryptamine receptor 3B): biochemical pActivity 7.21; cellular pActivity 7.21
- HTR3C (5-hydroxytryptamine receptor 3C): biochemical pActivity 7.21; cellular pActivity 7.21
- HTR3D (5-hydroxytryptamine receptor 3D): biochemical pActivity 7.21; cellular pActivity 7.21
- HTR3E (5-hydroxytryptamine receptor 3E): biochemical pActivity 7.21; cellular pActivity 7.21
- TAAR1 (trace amine associated receptor 1): cellular pActivity 6.0

Compound: PD129495
